# mitochondrial morphology: normal

Organism: Saccharomyces cerevisiae S288C
Source: Saccharomyces Genome Database phenotype annotations

The size, shape, or appearance of the mitochondria.

Genes whose perturbation gives this phenotype (4):
- UPS3 (Ups3p): null, classical genetics PMID:19506038
- GCN5 (histone acetyltransferase GCN5): null, classical genetics, newly constructed null mutants have a wt tubular mitochondrial network while old null mutants displa PMID:35626719
- UBP8 (ubiquitin-specific protease UBP8): null, classical genetics, newly constructed null mutants have a wt tubular mitochondrial network while old null mutants displa PMID:35626719
- OM14 (Om14p): null, classical genetics PMID:16689936
